YKG1-central nervous system
Homo sapiens, Enrichr library Achilles fitness

Set type: genes whose shRNA knockdown changes the fitness of a cancer cell line more than in other lines
Resource: http://www.broadinstitute.org/achilles

Fitness increased (101):
- SLC12A1 (solute carrier family 12 member 1)
- POLR2B (RNA polymerase II subunit B)
- APBB3 (amyloid beta precursor protein binding family B member 3)
- HNRNPA1L2 (heterogeneous nuclear ribonucleoprotein A1 like 2)
- TRIM58 (tripartite motif containing 58)
- TXNRD1 (thioredoxin reductase 1)
- KHSRP (KH-type splicing regulatory protein)
- ITGB1 (integrin subunit beta 1)
- STX6 (syntaxin 6)
- GTF3C4 (general transcription factor IIIC subunit 4)
- CBR3 (carbonyl reductase 3)
- WNT4 (Wnt family member 4)
- SDR16C5 (short chain dehydrogenase/reductase family 16C member 5)
- FIP1L1 (factor interacting with PAPOLA and CPSF1)
- ARHGAP15 (Rho GTPase activating protein 15)
- CYP3A4 (cytochrome P450 family 3 subfamily A member 4)
- NES (nestin)
- LAMP1 (lysosome associated membrane protein 1)
- CACNA2D4 (calcium voltage-gated channel auxiliary subunit alpha2delta 4)
- SNRPD1 (small nuclear ribonucleoprotein D1 polypeptide)
- ISL1 (ISL LIM homeobox 1)
- CBLL2 (Cbl proto-oncogene like 2)
- SOD1 (superoxide dismutase 1)
- ERP29 (endoplasmic reticulum protein 29)
- ATP5PB (ATP synthase peripheral stalk-membrane subunit b)
- KIR2DS4 (killer cell immunoglobulin like receptor, two Ig domains and short cytoplasmic tail 4 (gene/pseudogene))
- RBM15 (RNA binding motif protein 15)
- ZNF135 (zinc finger protein 135)
- PSTPIP2 (proline-serine-threonine phosphatase interacting protein 2)
- ABCC3 (ATP binding cassette subfamily C member 3)
- NOCT (nocturnin)
- TAS2R5 (taste 2 receptor member 5)
- CLK1 (CDC like kinase 1)
- FAM131B (family with sequence similarity 131 member B)
- VCP (valosin containing protein)
- VPS37A (VPS37A subunit of ESCRT-I)
- CCL21 (C-C motif chemokine ligand 21)
- SUZ12 (SUZ12 polycomb repressive complex 2 subunit)
- BCL2L1 (BCL2 like 1)
- ACO2 (aconitase 2)
- RNF19B (ring finger protein 19B)
- PSMA7 (proteasome 20S subunit alpha 7)
- SMU1 (SMU1 DNA replication regulator and spliceosomal factor)
- KRT1 (keratin 1)
- NFATC3 (nuclear factor of activated T cells 3)
- PARP10 (poly(ADP-ribose) polymerase family member 10)
- CEACAM6 (CEA cell adhesion molecule 6)
- DHX30 (DExH-box helicase 30)
- AGAP2 (ArfGAP with GTPase domain, ankyrin repeat and PH domain 2)
- NRAS (NRAS proto-oncogene, GTPase)
- SEPTIN3 (septin 3)
- AK2 (adenylate kinase 2)
- AP2S1 (adaptor related protein complex 2 subunit sigma 1)
- ZKSCAN4 (zinc finger with KRAB and SCAN domains 4)
- RBBP4 (RB binding protein 4, chromatin remodeling factor)
- SF3A2 (splicing factor 3a subunit 2)
- PPP4C (protein phosphatase 4 catalytic subunit)
- ULBP3 (UL16 binding protein 3)
- SLC5A3 (solute carrier family 5 member 3)
- IRF2BPL (interferon regulatory factor 2 binding protein like)
- CARM1 (coactivator associated arginine methyltransferase 1)
- SEC13 (SEC13 homolog, nuclear pore and COPII component)
- OR7A5 (olfactory receptor family 7 subfamily A member 5)
- SLC26A6 (solute carrier family 26 member 6)
- CRYBB2 (crystallin beta B2)
- SLC2A5 (solute carrier family 2 member 5)
- HNF4G (hepatocyte nuclear factor 4 gamma)
- ZZEF1 (zinc finger ZZ-type and EF-hand domain containing 1)
- SLC17A4 (solute carrier family 17 member 4)
- ARF5 (ARF GTPase 5)
- ACAA1 (acetyl-CoA acyltransferase 1)
- PLA2G7 (phospholipase A2 group VII)
- SLC30A1 (solute carrier family 30 member 1)
- GRIK3 (glutamate ionotropic receptor kainate type subunit 3)
- DGKH (diacylglycerol kinase eta)
- PDE4DIP (phosphodiesterase 4D interacting protein)
- RDH8 (retinol dehydrogenase 8)
- RORA (RAR related orphan receptor A)
- LZIC (leucine zipper and CTNNBIP1 domain containing)
- CYP17A1 (cytochrome P450 family 17 subfamily A member 1)
- GPR143 (G protein-coupled receptor 143)
- NR4A3 (nuclear receptor subfamily 4 group A member 3)
- POLR2C (RNA polymerase II subunit C)
- RAD17 (RAD17 checkpoint clamp loader component)
- OSGEP (O-sialoglycoprotein endopeptidase)
- PYROXD1 (pyridine nucleotide-disulphide oxidoreductase domain 1)
- UBR5 (ubiquitin protein ligase E3 component n-recognin 5)
- HNRNPA1P10 (heterogeneous nuclear ribonucleoprotein A1 pseudogene 10)
- HLX (H2.0 like homeobox)
- HNRNPA1 (heterogeneous nuclear ribonucleoprotein A1)
- CDH7 (cadherin 7)
- CD151 (CD151 molecule (Raph blood group))
- BCR (BCR activator of RhoGEF and GTPase)
- LGR6 (leucine rich repeat containing G protein-coupled receptor 6)
- BAG6 (BAG cochaperone 6)
- DLG2 (discs large MAGUK scaffold protein 2)
- ZNF236 (zinc finger protein 236)
- MED14 (mediator complex subunit 14)
- YEATS4 (YEATS domain containing 4)
- ELAVL1 (ELAV like RNA binding protein 1)
- LEPROT (leptin receptor overlapping transcript)

Fitness decreased (66):
ADARB2 ALDH7A1 ARFGAP3 ATP6V0A1 B3GNT2 BST2 CALML4 CALML5 CAPZB CHGA CHST12 CKAP5 CXCR6 DAG1 DCTN1 DHX15 EDAR EIF5A EIF5AL1 EMC1 F2RL1 FAM120A FAU FOXK1 FOXK2
GNS HAUS1 HK3 HNRNPK HSDL2 IGFBP5 ITGAV KCNJ8 KCTD3 KRT12 KRTAP10-5 LRP11 MBD3 MITF NUP54 NUP58 OR3A2 PLSCR4 PRDM5 PSMB5 RBM22 RNF168 RPL34 RPS25 RXRG
SKI SLC39A10 SRCAP STX17 TGIF2 THOC6 TMPRSS13 TRIB3 TUSC2 UBE2D3 UCK2 UGT1A5 UMODL1 ZNF20 ZNF625-ZNF20 ZNF79
